# Zfp143 (zinc finger protein 143)

Organism: Mus musculus
Source: RegNetwork

Targets (24):
Bdp1, Brf2, Lzts1, Polr1c, Polr2e, Polr2f, Polr2h, Polr2k, Polr2l, Polr3a, Polr3b, Polr3d, Polr3e, Polr3f, Polr3g, Polr3h, Polr3k, Pou5f1, Sall4, Snapc1, Snapc2, Snapc3, Tbp, Tfcp2l1
